Organism: Caenorhabditis elegans
Source: WormEnrichr library Coexpression Predicted GO Biological Process 2018
Set type: genes predicted for the term from their co-expression with genes already linked to it

Genes (200):
aat-3, aex-3, afd-1, aff-1, ajm-1, alg-1, apa-2, apb-1, apl-1, aqp-2, ark-1, atf-2, atg-2, atgp-1, B0198.3, bicd-1, C17H11.6, C56G2.4, cam-1, cbp-1, ccep-290, cdc-25.2, cdh-3, cdh-4, ced-11,
ceh-20, ceh-22, ceh-34, ceh-44, ceh-48, ceh-6, cfz-2, chd-3, che-2, che-3, clec-78, cnt-2, coh-1, col-121, col-76, crb-1, csk-1, cst-1, cwn-1, cwn-2, daf-1, daf-19, daf-3, ddr-1, dep-1,
dgn-1, dlg-1, dma-1, dpy-10, dpy-14, dpy-17, dpy-22, dpy-27, dsh-1, dyb-1, dyf-1, dyf-2, dys-1, ebax-1, efn-2, efn-4, egl-27, egl-30, egl-46, elks-1, elt-6, exc-7, eya-1, F14B4.1, F43B10.1,
F47G4.4, fmi-1, frm-2, ftt-2, gap-2, gei-4, gid-2, gldi-4, gldi-7, grdn-1, hbl-1, hch-1, hlb-1, hmp-1, hmr-1, hst-3.2, ikb-1, ina-1, jac-1, jmjd-3.1, kal-1, kin-32, klc-2, ldb-1, let-526,
lev-8, lgl-1, lin-17, lin-59, lit-1, lrch-1, lrk-1, lrp-2, mab-20, madd-2, magi-1, marc-4, mbk-2, mec-8, mel-11, mig-1, mig-10, mig-13, mig-15, mks-3, mps-2, myrf-2, nab-1, nhr-49, nsy-4,
peb-1, pha-4, pkn-1, plx-2, pmk-3, pros-1, ptp-3, ptrn-1, R09E10.5, rabr-1, rgl-1, rhgf-2, rin-1, rpm-1, rrc-1, sax-3, sdn-1, sdpn-1, sec-16A.2, set-16, sfrp-1, shn-1, slo-1, sma-1, sma-9,
smp-1, snf-1, snx-27, sor-1, spc-1, sqt-3, src-1, stau-1, sup-12, sup-26, sup-37, syd-1, syd-2, syg-1, syg-2, sym-2, tbx-2, ten-1, tln-1, toca-1, tol-1, ttx-1, twf-2, twk-11, twk-31,
uig-1, unc-112, unc-115, unc-129, unc-3, unc-33, unc-44, unc-5, unc-51, unc-6, unc-70, unc-73, unc-83, unc-84, unc-97, vab-1, vab-3, vav-1, wts-1, Y105E8B.9, Y67D8C.9, zag-1, zfh-2, zfp-1, zoo-1

Gene list: cell morphogenesis (GO:0000902)
